G protein-coupled receptor kinase activity
Canis lupus familiaris, Gene Ontology annotations

Catalysis of the reaction: ATP + G protein-coupled receptor = ADP + G protein-coupled receptor phosphate.

Identifier: GO:0004703
Synonyms: G protein coupled receptor phosphorylating protein kinase activity; G-protein-coupled receptor phosphorylating protein kinase activity; GPCR phosphorylating protein kinase activity
Parent terms: is a protein serine/threonine kinase activity
Child terms with annotated genes: rhodopsin kinase activity (2)
Aspect: molecular function
Evidence codes: IBA biological aspect of ancestor; IEA electronic annotation

Genes annotated directly (3):
- GRK2 (G protein-coupled receptor kinase 2): enables, IEA; IBA
- GRK3 (G protein-coupled receptor kinase 3): enables, IEA; IBA
- STK32C (serine/threonine kinase 32C): enables, IBA; IEA

Genes annotated directly: enables, IEA (7):
- STK32A (serine/threonine kinase 32A)
- GRK6 (G protein-coupled receptor kinase 6)
- GRK4 (G protein-coupled receptor kinase 4)
- GRK7 (G protein-coupled receptor kinase 7)
- STK32B (serine/threonine kinase 32B)
- GRK5 (G protein-coupled receptor kinase 5)
- GRK1 (G protein-coupled receptor kinase 1)
